# gga-miR-6605-5p

Organism: Gallus gallus
Source: miRDB v6.0
Method: targets predicted by MirTarget, scored from 50 to 100; a score above 80 is most likely real

Predicted targets, score 80 to 90 (158):
ACAD9, EML5, METTL8, HHAT, TMEM80, TMEM168, IPCEF1, MATCAP2, PCMT1, CDCP1, BTRC, AUH, C17orf75, KCNA6, PSD3, CENPU, BTBD3, SMPDL3A, TRABD, HIP1R, ARL1, SHISA5, ZMAT2, KIF5C, EPYC,
ETF1, CRKL, RAB35, PAQR3, BST1, WDFY2, TSHZ2, DIPK1C, ATXN2, MTRF1L, ADA, K123, TMEM45A, CDK12, GUCY1A2, TRPM1, ABCG1, YIPF5, EHD4, GGT5, SEMA5A, KAT14, CCDC28A, PLA2G6, ATP23,
TUBGCP3, ERCC8, SVIP, LOC419250, SOWAHC, ARMC2, CCDC13, UBASH3B, G3BP1, PREX1, UNC119, TUBGCP4, SORL1, DCAF12L2, UBAP1, DLG1, EIF5B, ASAP2, TRPC5, TTLL7, DPM1, LGR4, KIF11, CNKSR2, BRD3,
MAP3K9, MARVELD2, LMOD3, DCUN1D4, ARHGEF18, SYT14, CHN2, CA8, UBE4B, CALCOCO2, MAPK8, SYNGAP1, SIPA1L2, GTF2F2, EIF2B3, ETV1, LRRC40, RCBTB2, ZFYVE21, NAPG, RHOU, MPZL2, PHAX, GPSM1, TJP1,
ANKMY2, ELK4, CPEB4, ZCCHC10, SERPINH1, SCARI82, FKBP14, DENR, LARP7, EPHA4, TFAP2B, AHCY, ETNK1, WDR37, CD200R1B, ZBTB46, PTPN2, SUCLG2, CNOT2, PANK2, SCARF2, PLEKHB2, IKZF3, GABBR2, KIF2A,
MAN1A1, MEF2A, FRMD1, ATAD2, RERG, SOCS4, ISM2, UBXN2A, ABTB1, CHDH, BIK, CTBS, TBCK, GOLIM4, PXDN, RNF150, RAB12, FAM171B, PPP1R13B, SMURF1, SMNDC1, ITGA6, MTUS1, SPATS2L, TMEM255A,
PFKFB2, LYSMD2, CASC4, SCFD2, DTWD2, UBFD1, LPIN2, APBB2

Predicted targets, score 90 to 100 (61):
FXR1 NT5C2 PRELID3A MASP1 GANC SYNE3 USP9 KIF21A XKR6 BAZ1B CEP128 KANSL3 PPM1L HACD2 EGLN1 PTCHD1 MYLK3 LOC100857659 FAM76B ADPRHL2 HEYL FBXO25 PICALM DOCK5 GAS7
NANS IQCE SKI USP38 LZTS1 SULF1 PLEKHM3 PRKCB CFAP90 CDK6 STN1 ASH1L BEND4 PTPRT SLC19A2 PPP4R3A TM2D2 ARHGAP17 LPP CHST3 COLGALT2 FIGN PPP2R3A TPK1 SLC1A1
LIN7C JMY KCNQ3 ZFAND6 CPD DST UGCG RGS6 LDLRAP1 GABRB3 KHDC4

Transcript models since retired from RefSeq, score 80 or more (122):
XM_015297961, XM_015284974, XM_015284941, XM_015293332, XM_015292919, XM_015276421, XM_004940505, XM_015280967, XM_015278667, XM_004937731, XM_015295215, XM_015278981, XM_015283527, XM_015296784, XM_423809, XM_015284909, XM_015279424, XM_015291599, XM_015287524, XM_015288721, XM_015278982, XM_015284937, XM_015277444, XM_004940510, XM_015284975,
XM_015289879, XM_015284396, XM_004946986, XM_015293465, XM_015291436, XM_015280738, XM_015286169, XM_015284939, XM_015289642, XM_015297322, XM_015296786, XM_015278976, XM_015279802, XM_015275687, XM_015296788, XM_004946990, XM_015288799, XM_015280734, XM_015283854, XM_015290549, XM_015291435, XM_015287841, XM_015277329, XM_015278977, XM_015279801,
XM_015275798, XM_015277328, XM_015297451, XM_015284397, XM_015287398, XM_015296612, XM_004946993, XM_417344, XM_015280966, XM_015288794, XM_015283860, XM_004940501, XM_015289693, XM_015284398, XM_004935234, XM_015294376, XM_015277519, XM_004937722, XM_015292067, XM_004935235, XM_015291440, XM_015276428, XM_015283526, XM_015295220, XM_004945256,
XM_015284940, XM_015284938, XM_015283857, XM_015293043, XM_004935338, XM_015296607, XM_015276816, XM_015278979, XM_015275686, XM_015296374, XM_015275832, XM_004940500, XM_015275362, XM_015296610, XM_015288644, XM_015278985, XM_015288813, XM_015293331, XM_004937723, XM_015291439, XM_415936, XM_015296785, XM_015296783, XM_015275800, XM_015280742,
XM_015286890, XM_004935236, XM_015291438, XM_004934760, XM_015277594, XM_015275797, XM_015288805, XM_015284942, XM_015283534, XM_004940506, XM_004937725, XM_015296375, XM_015295788, XM_015278983, XM_004940502, XM_015283859, XM_004934761, XM_015275457, XM_015280746, XM_015284116, XM_015284394, XM_015276814
